Organism: Rattus norvegicus
Source: Alliance of Genome Resources disease annotations
Evidence codes: IEP expression pattern

Associated genes (2):
- Camp (cathelicidin antimicrobial peptide): marker, IEP PMID:29396644
- Fpr2 (formyl peptide receptor 2): marker, IEP PMID:29396644

Disease: dentin caries
Identifier: DOID:10461
Synonyms: compound dental caries; dental caries extending into dentine
Parent terms: is a dental caries
